Organism: Homo sapiens
Source: Gene Ontology annotations
Aspect: biological process
Evidence codes: IBA biological aspect of ancestor; IC inferred by curator; IDA direct assay; IEA electronic annotation; IMP mutant phenotype; ISS sequence or structural similarity; NAS non-traceable author statement; TAS traceable author statement

Genes annotated directly (33):
- SMAD3 (SMAD family member 3): involved in, TAS PMID:19018011
- PAK1 (p21 (RAC1) activated kinase 1): involved in, IMP PMID:12912914
- NOG (noggin): involved in, ISS; IEA; ISS PMID:10780858
- MIA3 (MIA SH3 domain ER export factor 3): involved in, IDA PMID:17044017
- MACF1 (microtubule actin crosslinking factor 1): involved in, ISS; IBA
- NRG1 (neuregulin 1): involved in, IDA PMID:12646923; TAS PMID:16412517
- SCARB1 (scavenger receptor class B member 1): involved in, TAS PMID:17574123
- TPM1 (tropomyosin 1): involved in, ISS PMID:17721995
- ERBB2 (erb-b2 receptor tyrosine kinase 2): involved in, IDA PMID:12646923
- SFTA3 (surfactant associated 3): involved in, IMP PMID:29955092
- RAF1 (Raf-1 proto-oncogene, serine/threonine kinase): involved in, TAS PMID:15943972
- SMPD1 (sphingomyelin phosphodiesterase 1): involved in, IDA PMID:20530211
- PDGFA (platelet derived growth factor subunit A): involved in, TAS PMID:10508235
- CORO1B (coronin 1B): involved in, IDA (occurs in endothelial cell) PMID:23667561
- DCBLD2 (discoidin, CUB and LCCL domain containing 2): involved in, IDA PMID:11447234; IBA
- INS (insulin): involved in, IDA PMID:9498508
- SPRR3 (small proline rich protein 3): involved in, TAS PMID:10510474
- FGF1 (fibroblast growth factor 1): involved in, IDA PMID:16756958
- C6orf89 (chromosome 6 open reading frame 89): involved in, IDA PMID:21857995
- ERBB3 (erb-b2 receptor tyrosine kinase 3): involved in, NAS PMID:12646923
- FGF10 (fibroblast growth factor 10): involved in, IDA PMID:11896977; IDA PMID:19152659; IBA
- TGFBR1 (transforming growth factor beta receptor 1): involved in, TAS PMID:9759503
- EPB41L4B (erythrocyte membrane protein band 4.1 like 4B): involved in, IDA (occurs in keratinocyte) PMID:23664528
- FGF2 (fibroblast growth factor 2): involved in, IDA (occurs in endothelial cell of umbilical vein) PMID:16756958; TAS PMID:20011604
- EPPK1 (epiplakin 1): involved in, IMP PMID:27206504; IBA; IEA
- ENG (endoglin): involved in, IMP PMID:18223685
- EREG (epiregulin): involved in, TAS PMID:12898511
- PPP3CA (protein phosphatase 3 catalytic subunit alpha): involved in, TAS PMID:18846255
- POFUT3 (protein O-fucosyltransferase 3): involved in, NAS PMID:11698403
- IGF1 (insulin like growth factor 1): involved in, IDA PMID:17531227
- COL3A1 (collagen type III alpha 1 chain): involved in, IDA PMID:1466622; NAS PMID:14736764
- WNT5A (Wnt family member 5A): involved in, IDA PMID:19878652
- ITGB3 (integrin subunit beta 3): involved in, IC PMID:8837777

Genes annotated directly: involved in, IBA (6):
ARHGEF19 DSP DST EVPL PLEC PPL

Genes annotated directly: involved in, ISS (6):
KRT15 KRT6A NACA NF1 SLC11A1 TGFB2

Genes annotated directly: involved in, IEA (5):
SRF, HPSE, NOTCH2, CDKN1A, YAP1

Genes annotated directly: involved in, ISS; IEA (5):
- MYOZ1 (myozenin 1)
- TSKU (tsukushi, small leucine rich proteoglycan)
- ALOX15 (arachidonate 15-lipoxygenase)
- PDGFRA (platelet derived growth factor receptor alpha)
- GATA4 (GATA binding protein 4)

Further genes annotated to more specific terms (211):
TREML1, APOH, VKORC1, ANGPT2, CHMP4C, F7, PLEK, GATA2, VWF, SERPINC1, ITGAV, THBS1, GATA1, MPIG6B, BLOC1S4, NPR2, VAV2, DGKB, STXBP1, BLOC1S3, FGB, PLSCR1, ACVRL1, ADAM17, CHMP4BP1,
PIK3CB, VPS4A, LACRT, CYP4F2, FBLN1, PLAT, DGKA, AXL, F9, PLG, ARHGAP35, DGKI, FZD7, PPIA, RASA3, GP1BA, MYL9, SERPIND1, METAP1, PEAR1, ILK, ACTG1, ADRA2C, ODAM, F12,
MYL12A, JMJD1C, KDR, ANGPTL6, IL6, TFPI, F5, PIK3CA, COL5A1, WAS, ADAMTS13, DGKK, DGKG, VAV3, CHMP4A, ENTPD1, CD40, PF4, ITGB5, ANGPT1, NDNF, VAV1, PROZ, ADRA2A, GP5,
SYT11, ADIPOR2, MMP12, TOR1A, HGFAC, F10, CD9, TMEFF2, C4BPB, PDPN, CHMP4B, SYK, DGKH, KLKB1, HRG, CD59, ANGPTL7, ANGPTL2, ANO5, MYH9, TLR4, GGCX, TGFB1, LCK, PAFAH2,
ARL8B, FGA, TLN1, CTSG, RAB3A, CHMP6, PABPC4, CHMP2B, HBB, ANGPTL4, VCL, HIF1A, MYOF, HBEGF, F13A1, CEACAM1, ITGA2, ITGB1, F13B, RHOC, CSRP1, TRIM72, SCUBE1, VEGFA, ADRA2B,
CD34, TUBB1, DDR1, CHMP1B, GNAQ, FIBP, DGKE, FLNA, F2RL2, CLIC1, MCAM, P2RY12, FGG, FER1L5, CD36, SAA1, GP9, PIK3CG, ADORA2A, ITPK1, PROS1, PLAUR, F8, RHOA, AK3,
ANGPTL1, SYTL4, F11, SERPINA10, ACTB, ARHGAP24, SYT7, ITGA5, PLCG2, ANO6, ANGPT4, HSPB1, MAPK14, P2RY1, ITPR3, RAP2B, GNAS, GP6, GP1BB, STXBP3, SLC6A4, SRC, GNA12, FERMT3, PROC,
FGL1, PDCD10, CHMP3, CD40LG, DGKZ, DGKQ, DAG1, CHMP2A, F3, FN1, PRCP, LRG1, CD151, TYRO3, F2RL1, DGKD, CHMP1A, CLDN1, WNT7A, VPS4B, THBD, CHMP7, F2RL3, CHMP5, CD44,
HMOX1, HNF4A, F2, UBASH3B, CARMIL2, F2R, MMRN1, CYP4F11, PLET1, MRTFA, JAML

GO term: wound healing
The series of events that restore integrity to a damaged tissue, following an injury.
Identifier: GO:0042060
Parent terms: is a response to wounding
Child terms with annotated genes: plasma membrane repair (25); wound healing involved in inflammatory response (5); blood coagulation (147); positive regulation of epithelial cell proliferation involved in wound healing (9); angiogenesis involved in wound healing (13); epiboly involved in wound healing (28)
